Organism: Rattus norvegicus
Source: Rat Genome Database disease ontology annotations
Evidence codes: ISO sequence orthology

Genes annotated directly (9):
- Mefv (MEFV innate immunity regulator, pyrin): ISO from ClinVar PMID:10090880
- Hnf4a (hepatocyte nuclear factor 4, alpha): ISO from ClinVar PMID:10768098
- Aqp2 (aquaporin 2): ISO PMID:12021537
- Insr (insulin receptor): ISO PMID:15254588
- Serpina7 (serpin family A member 7): ISO PMID:6768790
- Pax4 (paired box 4): ISO from ClinVar PMID:17576681 | susceptibility, ISO from OMIM
- Kcnj11 (potassium inwardly-rectifying channel, subfamily J, member 11): ISO from ClinVar PMID:17021801
- Ins2 (insulin 2): ISO from CTD PMID:11430560
- Pdx1 (pancreatic and duodenal homeobox 1): ISO from ClinVar PMID:25741868

Disease: diabetic ketoacidosis
A metabolic acidosis that is characterized by the shift of acid-base status of the body toward the acid side accompanied by the accumulation of ketone bodies in body tissues and fluids, resulting from uncontrolled diabetes mellitus.
Identifier: DOID:1837
Synonyms: diabetic acidosis; diabetic ketoacidoses; diabetic ketoses; diabetic ketosis; ketosis-prone diabetes mellitus; KPD
Parent terms: is a metabolic acidosis; is a Diabetes Complications; is a Ketosis
